bilirubinuria
Mus musculus, Mouse Genome Informatics, Mammalian Phenotype annotations of single-gene genotypes

presence of conjugated bilirubin in the urine

Identifier: MP:0011464
Synonyms: urinary bilirubin
Parent terms: is a increased urine protein level

Genes whose perturbation gives this phenotype (1):
- Abcc2 (ATP-binding cassette, sub-family C member 2): Abcc2<tm1Ahs>/Abcc2<tm1Ahs> PMID:16611851; Abcc2<tm1Ahs>/Abcc2<tm1Ahs> PMID:22917771
